Organism: Drosophila melanogaster
Source: Gene Ontology annotations
Aspect: molecular function
Evidence codes: IBA biological aspect of ancestor; IDA direct assay; IEA electronic annotation; IMP mutant phenotype; ISS sequence or structural similarity

Genes annotated directly (1):
- Ppt1 (Palmitoyl-protein thioesterase 1): enables, IDA PMID:12909364; IMP PMID:12909364; IMP PMID:16452138; IDA PMID:18719403; 4 more

Genes annotated directly: enables, IEA; IBA (4):
Apt1 Bem46 CG33096 CG6567

GO term: palmitoyl-(protein) hydrolase activity
Catalysis of the reaction: palmitoyl-protein + H2O = palmitate + protein.
Identifier: GO:0008474
Synonyms: palmitoyl-protein hydrolase activity; palmitoyl-protein thioesterase activity; palmitoyl-protein thiolesterase activity
Parent terms: is a thiolester hydrolase activity; is a palmitoyl hydrolase activity; is a catalytic activity, acting on a protein
